Ramazzottius varieornatus: curated Gene Ontology annotations
Source: UniProt-GOA
Evidence codes: EXP inferred from experiment; IDA direct assay; ISS sequence or structural similarity

removal of superoxide radicals (biological process, GO:0019430)
- RvY_13070 (Superoxide dismutase [Cu-Zn]): involved in, ISS

cytoplasm (cellular component, GO:0005737)
- CAHS3 (Cytosolic-abundant heat soluble protein 3): located in, EXP PMID:22937162
- CAHS1 (Cytosolic-abundant heat soluble protein 1): located in, EXP PMID:22937162
- CAHS2 (Cytosolic-abundant heat soluble protein 2): located in, ISS

extracellular region (cellular component, GO:0005576)
- SAHS2 (Secretory-abundant heat soluble protein 2): located in, ISS
- SAHS1 (Secretory-abundant heat soluble protein 1): located in, EXP PMID:22937162

mitochondrion (cellular component, GO:0005739)
- RvLEAM (Group 3 late-embryogenesis abundant protein, mitochondrial): located in, EXP PMID:25675104
- MAHS (Mitochondrial-abundant heat soluble protein): located in, EXP PMID:25675104

nucleus (cellular component, GO:0005634)
- Dsup (Damage suppressor protein): located in, EXP PMID:27649274
- CAHS1: located in, EXP PMID:22937162

DNA binding (molecular function, GO:0003677)
- Dsup: enables, EXP PMID:39358423

copper ion binding (molecular function, GO:0005507)
- RvY_13070: enables, IDA PMID:37358501

identical protein binding (molecular function, GO:0042802)
- RvY_13070: enables, IDA PMID:37358501

protein homodimerization activity (molecular function, GO:0042803)
- RvY_13070: enables, IDA PMID:37358501

superoxide dismutase activity (molecular function, GO:0004784)
- RvY_13070: enables, ISS

zinc ion binding (molecular function, GO:0008270)
- RvY_13070: enables, IDA PMID:37358501
